cacna1s
Homo sapiens, Harmonizome dataset GeneRIF Biological Term Annotations

calcium channel, voltage-dependent, L type, alpha 1S subunit. This gene encodes one of the five subunits of the slowly inactivating L-type voltage-dependent calcium channel in skeletal muscle cells. Mutations in this gene have been associated with hypokalemic periodic paralysis, thyrotoxic periodic paralysis and malignant hyperthermia susceptibility. [provided by RefSeq, Jul 2008] (NCBI Entrez Gene Database, 779)

Set type: biological term
Association: gene-biological term associations from literature-supported statements describing functions of genes
Measurement: association by literature curation

Genes (3):
CACNA1A CACNA1S SCN4A
